microRNA set: estrogen 2-hydroxylase activity (GO:0101021)
Species: Homo sapiens
Database: miEAA, GO Annotations indirect mature

microRNAs (82):
- hsa-miR-188-5p
- hsa-let-7b-5p
- hsa-miR-508-5p
- hsa-miR-1470
- hsa-miR-3664-5p
- hsa-miR-3191-5p
- hsa-miR-4651
- hsa-miR-221-5p
- hsa-miR-6499-3p
- hsa-miR-4680-5p
- hsa-miR-6512-3p
- hsa-miR-7847-3p
- hsa-miR-200c-3p
- hsa-miR-6809-3p
- hsa-miR-5587-3p
- hsa-miR-4288
- hsa-miR-1231
- hsa-miR-587
- hsa-miR-296-3p
- hsa-miR-7113-3p
- hsa-miR-27b-3p
- hsa-miR-6866-3p
- hsa-miR-1224-3p
- hsa-miR-7110-5p
- hsa-miR-1292-3p
- hsa-miR-6720-5p
- hsa-miR-155-5p
- hsa-miR-20a-3p
- hsa-miR-374c-5p
- hsa-miR-6833-3p
- hsa-miR-4707-5p
- hsa-miR-4294
- hsa-miR-6745
- hsa-miR-4793-3p
- hsa-miR-4287
- hsa-miR-4768-5p
- hsa-miR-8084
- hsa-miR-498-5p
- hsa-miR-6851-5p
- hsa-miR-6880-5p
- hsa-miR-4772-3p
- hsa-miR-452-5p
- hsa-miR-4677-3p
- hsa-miR-4679
- hsa-miR-4787-5p
- hsa-miR-8073
- hsa-miR-429
- hsa-let-7e-5p
- hsa-miR-6763-3p
- hsa-miR-766-3p
- hsa-miR-6800-3p
- hsa-miR-196a-3p
- hsa-miR-3120-5p
- hsa-miR-3692-3p
- hsa-miR-5088-3p
- hsa-miR-377-5p
- hsa-miR-1247-5p
- hsa-miR-608
- hsa-miR-660-3p
- hsa-miR-4667-3p
- hsa-miR-455-3p
- hsa-miR-6516-5p
- hsa-miR-7703
- hsa-miR-5193
- hsa-miR-632
- hsa-miR-6752-5p
- hsa-miR-3128
- hsa-miR-6867-3p
- hsa-miR-6849-3p
- hsa-miR-4676-3p
- hsa-miR-4685-3p
- hsa-miR-892c-3p
- hsa-miR-4537
- hsa-miR-25-3p
- hsa-miR-6086
- hsa-miR-363-5p
- hsa-miR-3689d
- hsa-miR-6888-3p
- hsa-miR-6842-5p
- hsa-miR-4252
- hsa-miR-655-3p
- hsa-miR-200b-3p
